Organism: Saccharomyces cerevisiae S288C
Source: Gene Ontology annotations
Aspect: molecular function
Evidence codes: IEA electronic annotation; IMP mutant phenotype

Genes annotated directly (2):
- MAP1 (methionine aminopeptidase MAP1): enables, IMP PMID:35584675; IEA
- MAP2 (methionine aminopeptidase): enables, IEA

GO term: initiator methionyl aminopeptidase activity
Catalysis of the release of N-terminal initiator methionine from peptides.
Identifier: GO:0004239
Parent terms: is a aminopeptidase activity
